Organism: Homo sapiens
Source: Gene Ontology annotations
Aspect: biological process
Evidence codes: ISS sequence or structural similarity

Genes annotated directly (1):
- TNFSF4 (TNF superfamily member 4): involved in, ISS

GO term: positive regulation of interleukin-4-dependent isotype switching to IgE isotypes
Any process that activates or increases the frequency, rate or extent of interleukin-4-dependent isotype switching to IgE isotypes.
Identifier: GO:2000572
Synonyms: positive regulation of IL-4-dependent isotype switching to IgE isotypes
Parent terms: is a positive regulation of isotype switching to IgE isotypes; is a regulation of interleukin-4-dependent isotype switching to IgE isotypes
Regulates: positively regulates interleukin-4-dependent isotype switching to IgE isotypes
